Organism: Danio rerio
Source: FishEnrichr library GO Molecular Function 2018
Set type: genes annotated to a Gene Ontology molecular function

Genes (11):
clvs2, hip1, hip1rb, LOC100332293, phlda3, rag2, snx14, wdr45, wdr45b, wipi1, wipi2

Set: phosphatidylinositol-3,5-bisphosphate binding (GO:0080025)
